Organism: Homo sapiens
Source: Harmonizome dataset HMDB Metabolites of Enzymes
Set type: metabolite
Association: protein-metabolite associations by manual literature curation
Measurement: association by literature curation

Genes (34):
CPT2 CPT1B APOA1 LIPF PNPLA4 MTTP CEL LIPG SLC27A1 DGAT2 DGAT1 PNLIPRP1 CES1 CD36 APOA5 MOGAT1 APOE LPL LIPC APOA4 CETP APOB APOC3 PNLIP PLB1
LIPA P4HB MGLL PNPLA3 LIPE PNLIPRP2 MOGAT3 MOGAT2 CPT1A

Gene list: TG(20:3(5Z,8Z,11Z)/22:4(7Z,10Z,13Z,16Z)/20:4(8Z,11Z,14Z,17Z))
Link: http://www.hmdb.ca/metabolites/HMDB51260
